Organism: Mus musculus
Source: miEAA, miRTarBase mature

microRNAs (8):
- mmu-miR-466d-5p
- mmu-miR-129-5p
- mmu-miR-5123
- mmu-miR-207
- mmu-miR-1264-3p
- mmu-miR-466k
- mmu-miR-466l-5p
- mmu-miR-466i-5p

microRNA set: Oacyl
